Hyperoxaluria
Homo sapiens, DisGeNET, curated associations

UMLS: C0020500
Class: Disease or Syndrome

Associated genes (8):
- GRHPR (glyoxylate and hydroxypyruvate reductase): score 0.61; GENOMICS_ENGLAND; 0 papers
- HOGA1 (4-hydroxy-2-oxoglutarate aldolase 1): score 0.61; GENOMICS_ENGLAND; 0 papers
- CCL5 (C-C motif chemokine ligand 5): score 0.50; CTD; 1 papers
- AGXT (alanine--glyoxylate aminotransferase): score 0.48; GENOMICS_ENGLAND; 0 papers
- SLC26A1 (solute carrier family 26 member 1): score 0.41; CTD; 1 papers
- IL6 (interleukin 6): score 0.30; CTD; 1 papers
- NFKB1 (nuclear factor kappa B subunit 1): score 0.30; CTD; 1 papers
- CCL2 (C-C motif chemokine ligand 2): score 0.30; CTD; 1 papers
